Curated Gene Ontology annotations of one organism
Evidence codes: ISS sequence or structural similarity

membrane (cellular component, GO:0016020)
- P85293 (Expansin-B): located in, ISS

plant-type cell wall loosening (biological process, GO:0009828)
- B8PYF3 (Expansin-B1): involved in, ISS

Organism: Paspalum notatum
